GO term: actin cortical patch localization
Species: Gallus gallus
Database: Gene Ontology annotations
Description: Any process in which actin cortical patches are transported to, or maintained in, a specific location. An actin cortical patch is a discrete actin-containing structure found just beneath the plasma membrane in fungal cells.
Identifier: GO:0051666
Synonyms: actin cortical patch localisation; establishment and maintenance of actin cortical patch localization
Parent terms: is a cellular localization
Aspect: biological process
Evidence codes: IEA electronic annotation

Genes annotated directly (1):
- BIN3 (bridging integrator 3): involved in, IEA
